PD243219
Homo sapiens, Probes & Drugs

Targets (4):
- CSNK2A1 (casein kinase 2 alpha 1): biochemical pActivity 6.23
- CSNK2A2 (casein kinase 2 alpha 2): biochemical pActivity 6.23
- CSNK2A3 (casein kinase 2 alpha 3): biochemical pActivity 6.23
- CSNK2B (casein kinase 2 beta): biochemical pActivity 6.23
